Organism: Mus musculus
Source: miEAA, miRWalk GO mature

microRNAs (16):
- mmu-miR-7b-5p
- mmu-miR-26a-5p
- mmu-miR-195a-5p
- mmu-miR-124-3p
- mmu-miR-449a-5p
- mmu-miR-155-5p
- mmu-miR-199a-5p
- mmu-miR-19b-3p
- mmu-miR-34a-5p
- mmu-miR-425-5p
- mmu-miR-9-5p
- mmu-let-7b-5p
- mmu-miR-24-3p
- mmu-miR-30e-5p
- mmu-miR-223-3p
- mmu-miR-93-5p

microRNA set: GO0008630 dna damage response signal transduction resulting in induction of apoptosis
